Organism: Homo sapiens
Source: Enrichr library Orphanet Augmented 2021
Set type: genes associated with a disease
Resource: http://www.orphadata.org/

Genes (103):
- HSPG2 (heparan sulfate proteoglycan 2)
- APP (amyloid beta precursor protein)
- TM4SF1 (transmembrane 4 L six family member 1)
- AGAP1 (ArfGAP with GTPase domain, ankyrin repeat and PH domain 1)
- ZSWIM8 (zinc finger SWIM-type containing 8)
- SGSM2 (small G protein signaling modulator 2)
- ZDHHC1 (zDHHC palmitoyltransferase 1)
- ACTN4 (actinin alpha 4)
- MICALL2 (MICAL like 2)
- PLXNA2 (plexin A2)
- NRBP2 (nuclear receptor binding protein 2)
- MAP3K6 (mitogen-activated protein kinase kinase kinase 6)
- TMEM94 (transmembrane protein 94)
- ATN1 (atrophin 1)
- PLXNB3 (plexin B3)
- NIBAN2 (niban apoptosis regulator 2)
- NBL1 (NBL1, DAN family BMP antagonist)
- BAIAP2 (BAR/IMD domain containing adaptor protein 2)
- PYGB (glycogen phosphorylase B)
- ZBTB4 (zinc finger and BTB domain containing 4)
- DENND2B (DENN domain containing 2B)
- CEP170B (centrosomal protein 170B)
- SYNPO (synaptopodin)
- NPAS2 (neuronal PAS domain protein 2)
- TMEM184B (transmembrane protein 184B)
- PI4KA (phosphatidylinositol 4-kinase alpha)
- TNRC18 (trinucleotide repeat containing 18)
- PACS2 (phosphofurin acidic cluster sorting protein 2)
- TNS2 (tensin 2)
- PARVA (parvin alpha)
- EPB41L1 (erythrocyte membrane protein band 4.1 like 1)
- IQCE (IQ motif containing E)
- PLXNB2 (plexin B2)
- DLGAP4 (DLG associated protein 4)
- FKBP9 (FKBP prolyl isomerase 9)
- NTN4 (netrin 4)
- MINK1 (misshapen like kinase 1)
- TBC1D9B (TBC1 domain family member 9B)
- ABLIM3 (actin binding LIM protein family member 3)
- EHD2 (EH domain containing 2)
- SH3BP4 (SH3 domain binding protein 4)
- ADGRG1 (adhesion G protein-coupled receptor G1)
- CRIP2 (cysteine rich protein 2)
- AHNAK2 (AHNAK nucleoprotein 2)
- DDR1 (discoidin domain receptor tyrosine kinase 1)
- DCTN1 (dynactin subunit 1)
- LRRC8A (leucine rich repeat containing 8 VRAC subunit A)
- LTBP3 (latent transforming growth factor beta binding protein 3)
- RUSC2 (RUN and SH3 domain containing 2)
- ADD1 (adducin 1)
- CDC42BPB (CDC42 binding protein kinase beta)
- EPHX1 (epoxide hydrolase 1)
- TOM1L2 (target of myb1 like 2 membrane trafficking protein)
- ATP9A (ATPase phospholipid transporting 9A)
- ARHGAP35 (Rho GTPase activating protein 35)
- PKD1 (polycystin 1, transient receptor potential channel interacting)
- DYNC1H1 (dynein cytoplasmic 1 heavy chain 1)
- CNOT12 (CCR4-NOT transcription complex subunit 12)
- MAPRE3 (microtubule associated protein RP/EB family member 3)
- CTIF (cap binding complex dependent translation initiation factor)
- MPRIP (myosin phosphatase Rho interacting protein)
- S100A16 (S100 calcium binding protein A16)
- ARHGEF17 (Rho guanine nucleotide exchange factor 17)
- PLXNB1 (plexin B1)
- CTNND1 (catenin delta 1)
- PCDH1 (protocadherin 1)
- RIPOR1 (RHO family interacting cell polarization regulator 1)
- RAB11FIP5 (RAB11 family interacting protein 5)
- PCDHGC3 (protocadherin gamma subfamily C, 3)
- MAST2 (microtubule associated serine/threonine kinase 2)
- ADCY6 (adenylate cyclase 6)
- LRP1 (LDL receptor related protein 1)
- TRIM8 (tripartite motif containing 8)
- NFIC (nuclear factor I C)
- DAB2IP (DAB2 interacting protein)
- EPAS1 (endothelial PAS domain protein 1)
- RAI1 (retinoic acid induced 1)
- SRPX2 (sushi repeat containing protein X-linked 2)
- PLEC (plectin)
- CLSTN1 (calsyntenin 1)
- GPC1 (glypican 1)
- NFIX (nuclear factor I X)
- HTRA1 (HtrA serine peptidase 1)
- GBF1 (golgi brefeldin A resistant guanine nucleotide exchange factor 1)
- COL16A1 (collagen type XVI alpha 1 chain)
- MTSS2 (MTSS I-BAR domain containing 2)
- FHIP2B (FHF complex subunit HOOK interacting protein 2B)
- ITGA3 (integrin subunit alpha 3)
- WFS1 (wolframin ER transmembrane glycoprotein)
- ABCA2 (ATP binding cassette subfamily A member 2)
- CUEDC1 (CUE domain containing 1)
- SELENON (selenoprotein N)
- HR (HR lysine demethylase and nuclear receptor corepressor)
- ITGB4 (integrin subunit beta 4)
- IQSEC2 (IQ motif and Sec7 domain ArfGEF 2)
- SPTAN1 (spectrin alpha, non-erythrocytic 1)
- DLG5 (discs large MAGUK scaffold protein 5)
- PLEKHG5 (pleckstrin homology and RhoGEF domain containing G5)
- LAMB2 (laminin subunit beta 2)
- NUMA1 (nuclear mitotic apparatus protein 1)
- MAP4 (microtubule associated protein 4)
- THRA (thyroid hormone receptor alpha)
- PIP5K1C (phosphatidylinositol-4-phosphate 5-kinase type 1 gamma)

Gene set: Bilateral perisylvian polymicrogyria ORPHA:98889
